blood vessel maturation
Canis lupus familiaris, Gene Ontology annotations

A developmental process, independent of morphogenetic (shape) change, that is required for a blood vessel to attain its fully functional state.

Identifier: GO:0001955
Parent terms: is a anatomical structure maturation; part of blood vessel development
Aspect: biological process
Evidence codes: IBA biological aspect of ancestor; IEA electronic annotation

Genes annotated directly (3):
- DDIT3 (DNA damage inducible transcript 3): involved in, IEA
- RECK (reversion inducing cysteine rich protein with kazal motifs): involved in, IBA; IEA
- S1PR1 (sphingosine-1-phosphate receptor 1): involved in, IEA
